TP53-22573176-HFKS-HUMAN
Homo sapiens, Harmonizome dataset ChEA Transcription Factor Binding Site Profiles

Study: PMID:22573176
Set type: transcription factor binding site profile
Association: gene-transcription factor binding site profile associations from low-throughput or high-throughput transcription factor functional studies
Measurement: association by data aggregation

Genes (1308):
AADACL4, AAMDC, ABCC8, ABCF2, ABHD1, ABHD5, ABL1, ACADVL, ACBD6, ACKR5, ACOX1, ACSF2, ADA, ADAM15, ADAM21, ADAM30, ADAMTS18, ADAMTS5, ADAMTS6, ADD3, ADGB, ADGRB3, ADGRL3, ADGRL4, ADK,
ADNP2, ADPGK, ADRB2, AGFG1, AGL, AGO1, AGTPBP1, AIMP1, AJM1, AKAP9, ALAD, ALDH1L1, ALKAL1, ALOX5, ALPG, ALPK1, ALPP, ALX4, AMTN, AMZ2, AMZ2P1, ANAPC16, ANAPC5, ANKFN1, ANKRD12,
ANKRD13C, ANKRD13C-DT, ANKRD17, ANKRD20A11P, ANKRD37, ANKRD45, ANKUB1, ANO6, AP1AR, AP4S1, AP5M1, APBB1IP, APOBEC1, APOLD1, APOO, APPBP2, APPL2, ARB2A, ARHGAP12, ARHGAP24, ARHGAP27P1, ARHGAP42, ARHGEF12, ARID4B, ARL13A,
ARL15, ARL2, ARL6IP6, ARRB1, ARSG, ART5, AS3MT, ASAP1-IT1, ASCC1, ASCC3, ATAD2B, ATL1, ATP2A1, ATP4A, ATP6V0A4, ATP6V0E1, ATP8B4, ATP9A, ATXN3, ATXN7L3, AVIL, AVL9, B3GAT2, BACH1, BANF2,
BAZ1B, BAZ2B, BBS2, BCKDHB, BCL7B, BCO1, BIN2, BIRC8, BLTP2, BLVRB, BORCS6, BORCS7, BPNT2, BRD1, BRME1, BSPRY, BST1, BTBD3, BTG1, C10orf88, C11orf24, C15orf32, C15orf61, C1orf122, C1orf141,
C1orf198, C1QTNF7, C2CD4A, C3orf38, C5, C6, C6orf52, C7, C8orf34, C9orf43, CA10, CA9, CACNA1C, CACNA2D1, CACNG1, CACNG3, CACNG4, CALM1, CALR, CAMK2D, CAPN12, CAPNS1, CAPZA2, CAVIN2, CBLB,
CBR4, CC2D1A, CCDC144NL, CCDC163, CCDC170, CCDC27, CCDC30, CCDC60, CCDC69, CCDC85A, CCL3, CCL4, CCND2, CCNG2, CCP110, CCSER2, CD180, CD200R1, CD244, CD300LB, CD86, CDC27, CDC73, CDCP1, CDH11,
CDH23, CDKL1, CELF2, CENPW, CEP112, CEP76, CEP85L, CEP97, CETN1, CFAP61, CFTR, CGB3, CHAD, CHD1, CHD2, CHMP3, CHMP4A, CHMP5, CHMP7, CHPF2, CHRNA6, CHRNB3, CHST8, CIBAR1, CIMIP2A,
CKS1B, CLASRP, CLEC18B, CLEC1A, CLEC4E, CLEC9A, CLNK, CLRN2, CLRN3, CLTA, CLTC, CNOT8, CNTN6, COA6, COG3, COG5, COL11A2, COL1A1, COL4A3, COPS3, COQ10B, COX16, COX18, COX5A, COX7A1,
CPD, CPE, CPEB4, CPM, CPSF2, CREB3, CREB3L4, CREG2, CRELD1, CRELD2, CRLF1, CRMP1, CROCCP3, CROT, CSF1R, CSGALNACT1, CTDNEP1, CTF1, CTNNB1, CTSB, CWC27, CX3CR1, CXADRP3, CXorf58, CYP17A1,
CYP27B1, CYP3A43, CYYR1, DACH2, DAO, DAZAP2, DBN1, DCBLD2, DCDC1, DCK, DCST1, DCST2, DDIT4, DDX11L2, DERA, DHRS7, DIRAS2, DISP3, DLG2, DLG4, DLGAP5, DMAC1, DMRT3, DNA2, DNAAF2,
DNAJC13, DNAJC22, DNAJC5G, DOCK5, DOK3, DOK6, DPRX, DSCC1, DSCR8, DSN1, DSTYK, DTWD1, DUSP8, DUX4, DUX4L2, DUX4L3, DUX4L5, DUX4L6, DUX4L7, DVL2, DYNC1I2, DYNLT1, EAF2, EBF1, ECEL1P2,
EDC3, EDDM3A, EDDM3B, EDF1, EEF1A2, EEF1AKMT3, EEF1DP3, EEIG2, EFCAB5, EFNA4, EFR3A, EI24, EIF2AK3, EIF3K, EIF4G3, EIF5, EIF5A, ELAVL2, ELOVL2, ELP5, EMBP1, ENTPD6, EPC2, EPHA4, EPHA5,
EPHB4, ERBIN, ERCC6L2, ERMP1, ERN1, ESCO1, ESPN, ESPNP, ETFA, EVI5L, EXOC5, EXOSC5, EYS, FAM135B, FAM174B, FAM220A, FAM227B, FAM3A, FANK1, FAP, FARSA, FASTKD2, FBRS, FBXL19-AS1, FBXO22, FBXO22-AS1,
FBXW4, FCHO2, FER, FGF3, FGF7, FGFR1, FIBCD1, FITM2, FLAD1, FLCN, FLJ22184, FLJ36000, FNDC7, FOXA1, FOXF1, FOXI3, FRG2C, FRMD3, FRMPD4, FRS3, FTLP10, FTSJ3, FUBP1, FUT9, G6PD,
GABARAP, GABRB3, GADD45GIP1, GALK2, GALM, GALNT11, GALNT16, GALNT17, GALNT5, GATA6, GBA2, GCC2, GCFC2, GCNT3, GCSAML, GDF3, GEMIN5, GGPS1, GHDC, GJD2, GLCCI1, GLIPR2, GLRX2, GMEB1, GNA14,
GNE, GNG4, GNG7, GNRH2, GNRHR2, GON7, GOSR1, GPATCH1, GPC3, GPM6A, GPR155, GPR180, GPR39, GPRC5A, GPS2, GREB1, GRIA1, GSDME, GSG1L, GSTCD, GTF2A2, GTF2B, GTF3A, GTPBP8, GUCY2C,
GZMA, HAUS6, HBA1, HBA2, HBB, HBBP1, HBD, HBG1, HBM, HBQ1, HBZ, HCCAT5, HCRT, HCRTR2, HDDC3, HECW2, HELZ, HERC5, HERC6, HES2, HLCS, HMGA2, HNRNPLL, HNRNPUL1, HORMAD2,
HOXA3, HOXA4, HOXA5, HOXA6, HOXA7, HOXB13, HPDL, HPSE2, HS3ST3B1, HS3ST4, HS6ST2, HSD17B8, HSPD1, HSPE1, HYDIN, IBSP, ICAM2, IDO1, IDO2, IFIH1, IFITM2, IFITM5, IFNAR1, IFNK, IGBP1,
IGFBP4, IGFBP7, IKBKG, IL12RB1, IL17RC, IL19, IL1RAP, IL1RAPL2, IL21, IL23R, IL33, INHA, INO80, INPP5B, INPP5K, INSR, INTS12, IPO4, IQCB1, IQCH, IQGAP1, ITGB1, JAK1, JAK2, JAZF1,
JMJD4, JPH2, JTB, JUN, KANSL1, KAT2B, KAT6A, KCNC2, KCNE4, KCNF1, KCNH4, KCNH7, KCNIP4, KCNJ11, KCNQ3, KCNQ4, KCTD18, KCTD5, KDM5A, KEL, KIAA0586, KIAA0825, KIF13B, KITLG, KLB,
KLHL3, KMT5B, KNDC1, KPNA1, KRT222, KRTAP10-1, KRTAP10-2, KRTAP10-3, KRTAP10-4, KRTAP10-5, KRTAP10-6, KRTAP10-7, KRTAP10-8, KRTAP5-1, KRTAP5-2, KSR2, KXD1, LAMA1, LARGE1, LDLRAD4, LENEP, LGALSL, LHB, LHFPL2, LIAS,
LIMCH1, LINC00113, LINC01553, LIX1L, LMNB1, LNP1, LOC100128554, LOC100130093, LOC100130950, LOC100131691, LOC100303749, LOC154449, LOC257396, LOC283856, LOC285768, LOC344967, LOC401127, LOC440117, LOC642236, LOC648691, LOC90834, LRFN4, LRIG3, LRP2BP, LRR1,
LRRC2, LRRC27, LRRC47, LRRC8B, LRRIQ3, LSG1, LUC7L, LURAP1L, LY9, LYPD5, LYSET, LYSMD1, M6PR, MAEL, MAFA, MAGOHB, MAK16, MAMDC4, MANEAL, MAP1A, MAP2K5, MAP3K1, MAP4, MAP4K5, MAP6D1,
MAST2, MBD5, MCPH1, MDGA2, MDH1B, MDK, MDP1, MED18, MED21, MED26, MEPE, METAP1, METRNL, METTL1, METTL15, METTL4, MGA, MGAT2, MGAT3, MGC12916, MICU2, MINPP1, MIPEP, MIR1272, MIR1278,
MIR1323, MIR1324, MIR185, MIR202, MIR21, MIR216A, MIR216B, MIR217, MIR219A1, MIR3130-1, MIR3130-2, MIR3132, MIR3167, MIR3185, MIR324, MIR326, MIR34A, MIR4252, MIR4276, MIR4292, MIR498, MIR512-1, MIR512-2, MIR515-1, MIR515-2,
MIR519E, MIR520E, MIR578, MIR613, MIR621, MIR624, MIR671, MIR761, MIR874, MIR885, MKKS, MLLT10, MMACHC, MMADHC, MMP2, MOAP1, MOB1B, MOB4, MOCS2, MPLKIP, MRAP2, MRM2, MROH2B, MRPL11, MRPL19,
MRPL44, MRPL57, MRPS26, MRPS31, MS4A13, MS4A4A, MSANTD3, MSH4, MSL2, MSMP, MTF1, MTF2, MTFMT, MTIF3, MUTYH, MYBL1, MYCL, MYEOV, MYH10, MYH13, MYO1C, MYO6, MYO7B, MYPN, MZF1,
N4BP2, NAAA, NAALADL1, NALF1, NAPA, NBEAP1, NBPF10, NCR3LG1, NDC80, NDRG1, NDUFA5, NDUFB1, NEDD8, NEFH, NEFL, NELL1, NELL2, NEMF, NEO1, NEXN, NFKBIZ, NFX1, NIPAL3, NKX2-6, NKX3-1,
NLGN1, NLRP13, NLRP4, NLRP6, NNMT, NODAL, NOS1AP, NOTCH1, NPAS4, NPFFR2, NPR3, NPSR1, NR1I2, NR3C1, NR4A2, NRDC, NRG3, NRG4, NSD1, NSMCE2, NSUN2, NSUN4, NT5M, NTNG1, NUDT1,
NUDT15, NUP210L, NXPE3, NYAP2, OBSL1, OC90, OGDH, OGFR, OPRK1, OR10H1, OR10H5, OR1J4, OR2G2, OR2G3, OR52K1, OR52N1, OR52N2, OR5B21, ORC4, OSER1, OTOR, PAIP1, PAK1IP1, PALD1, PAPOLG,
PARL, PASD1, PCBD2, PCGF5, PCMTD2, PCNX2, PDE10A, PDE2A, PDE3A, PDE7B, PDGFRA, PDGFRB, PDLIM5, PDLIM7, PDZD9, PER1, PEX5L, PGA5, PGD, PGGHG, PHACTR1, PHACTR4, PHC1, PHF21B, PHF23,
PHLDA1, PHPT1, PI4KA, PIAS2, PIEZO2, PIGC, PIGU, PIK3C2A, PIK3C2G, PIM3, PIP5K1A, PIP5K1B, PISRT1, PJA2, PKIA, PKIG, PLA2G2D, PLA2G2F, PLCB1, PLCB2, PLD6, PLEK, PLEKHA1, PLEKHF1, PLEKHF2,
PLEKHG7, PLN, PNLIPRP2, PODNL1, POF1B, POFUT3, POGZ, POLE2, POLE3, POLH, POLR2I, PON3, POTEC, POU2AF3, POU5F1P4, PPEF1, PPEF2, PPM1E, PPP1R3B, PPP6R1, PRAC1, PRAC2, PRAG1, PRAME, PRDX1,
PRDX3, PREB, PRELID3B, PREX2, PRICKLE4, PRPF38B, PRPF40A, PRPF8, PRPSAP1, PRR12, PRR14, PRR30, PRRG2, PRRT3, PRSS12, PRSS21, PRSS22, PRSS27, PRSS30P, PRSS45P, PRX, PSD2, PSMA8, PSMB4, PSMB7,
PSMC5, PSMG2, PSTK, PTCD2, PTPN12, PTPRA, PTPRN2, PTPRT, PTRH2, PUM1, PYHIN1, QDPR, QRFP, QTGAL, RAB13, RABEP2, RABL2A, RABL6, RAD21, RAD21-AS1, RAD23A, RAD51C, RANBP2, RARRES1, RASA3,
RASL11A, RASSF2, RBBP4, RBBP5, RBM12B, RBM12B-AS1, RBM8A, RBPJ, RBPMS2, RCE1, RCN1, RDH16, REC8, RELB, REX1BD, RFLNA, RGMA, RGP1, RGS7, RHOBTB3, RHPN2, RILP, RIMBP3B, RIMBP3C, RING1,
RIPOR2, RIPPLY3, RMDN2, RMP64, RNASE1, RNF121, RNF19A, RNU11, RNU4ATAC, RPL12, RPL13AP20, RPL21, RPL21P28, RPL23AP7, RPL26L1, RPL36AL, RPL9, RPP25, RPP38, RPRD2, RPS27, RPS6KA5, RRAGA, RRAGD, RRP15,
RRP1B, RSAD1, RSF1, RTBDN, RTN1, RTN3, RTP3, RUFY3, RUNX1T1, RUSC2, RXRB, SAC3D1, SACK1D, SAMTOR, SAP130, SAXO1, SBNO1, SCAMP1, SCAND1, SCARF1, SCARNA8, SCGB1A1, SCGB1D2, SCGB2A1, SCIMP,
SCN10A, SCN2A, SCNM1, SDCCAG8, SDF2, SEC11C, SEMA3E, SEMA6C, SENP6, SERAC1, SERPINE2, SERTAD1, SERTAD3, SEZ6, SF3A3, SFXN2, SGO2, SGSM1, SHANK2, SHISA6, SHISA9, SHROOM4, SIGLEC14, SIGLEC5, SIM1,
SIPA1L1, SKA3, SKAP2, SKIDA1, SLA, SLC10A7, SLC12A2, SLC12A7, SLC16A10, SLC16A3, SLC16A6, SLC22A1, SLC22A2, SLC25A15, SLC2A2, SLC2A8, SLC30A1, SLC30A3, SLC34A3, SLC35E4, SLC35F5, SLC39A1, SLC39A7, SLC3A2, SLC44A5,
SLC5A5, SLC6A15, SLC6A16, SLF2, SLFN12L, SLFN13, SMAGP, SMARCA1, SMARCD2, SMARCD3, SMARCE1, SMG7, SMIM7, SMPD3, SNAP47, SNHG1, SNORA27, SNORA28, SNORA65, SNORA9, SNORD102, SNORD12, SNORD12B, SNORD12C, SNORD22,
SNORD25, SNORD26, SNORD27, SNORD28, SNORD29, SNORD30, SNORD31, SNRPB2, SNRPD1, SNRPN, SNX15, SNX16, SNX8, SOD1, SOFU1, SORCS3, SOX3, SPAG1, SPATA31G1, SPATA6, SPG21, SPINDOC, SPMIP9, SPR, SPTBN1,
SQLE, SRD5A1, SRFBP1, SRGN, SRSF1, SRSF7, SRSF8, ST20, ST20-AS1, ST6GALNAC3, ST6GALNAC5, ST8SIA2, STAG3L4, STAMBP, STARD9, STAT5B, STK25, STPG1, STRN3, STT3A, STX5, STYK1, SUGT1P3, SUMO4, SUPT6H,
SVEP1, SVOP, SYCE2, SYCP2L, SYNC, SYNJ2BP, TAB1, TACR1, TAF2, TAFA2, TAFA3, TAFA5, TANGO2, TARBP1, TARS2, TBC1D31, TBC1D4, TBCB, TBCE, TBCK, TBK1, TBPL1, TBPL2, TCAM1P, TCF23,
TCN2, TEN1, TENT4B, TENT5A, TEP1, TESK2, TEX14, TEX44, TFDP1, TFG, TGDS, TGIF1, TGM3, TGM6, THRB, THSD7A, TIFA, TIGAR, TIMM9, TIPE2, TLCD5, TLE1, TLN1, TLR3, TM2D1,
TM7SF3, TM9SF1, TMED2, TMEFF1, TMEM107, TMEM130, TMEM132D, TMEM14C, TMEM163, TMEM178A, TMEM183A, TMEM183BP, TMEM198, TMEM229B, TMEM44, TMEM59L, TMEM67, TMEM86B, TMOD4, TMPRSS11BNL, TMSB4XP8, TMT1A, TMUB2, TNFAIP8, TNFRSF10A,
TNFRSF10A-DT, TOE1, TOMM20L, TOMM6, TP53BP1, TP53INP1, TPD52, TPM2, TPO, TPX2, TRAPPC9, TREML2, TREML3P, TRIM22, TRIM37, TRIM5, TRIM54, TRIM78P, TRMT2B, TRPC1, TRPC2, TRPV5, TRRAP, TSFM, TSGA10,
TSLIG3B, TSNAX, TSPAN12, TSPEAR-AS2, TSSK4, TTI2, TUBB4B, TUBD1, TUBGCP3, TUSC3, TVP23A, TXNDC15, TXNDC16, TYRO3P, UBA52, UBE2E3, UBE2G2, UBE2J1, UBE2L3, UBE2R2, UBN1, UBR7, UBTF, UBXN2A, UCA1,
UFSP2, UGCG, UGP2, UIMC1, UPF1, UQCRC2, USP34, USP6, USP9X, UTF1, UTP3, VAMP2, VAMP4, VAT1L, VCAN, VENTX, VIM, VMP1, VOPP1, VPS13C, VPS41, VPS72, VWA8, VWC2L, VWF,
WARS2, WASH2P, WASHC5, WDFY1, WDR19, WDR31, WDR62, WDR72, WDR74, WFS1, WRN, XKR4, XPO5, XPO7, XPOT, YBX1, YEATS2, YRDC, YTHDC2, YWHAH, YWHAH-AS1, ZBED11, ZBED4, ZBTB39, ZBTB7B,
ZC3H12D, ZC3H3, ZC3H4, ZC3H7A, ZEB1, ZFAS1, ZFTA, ZG16B, ZMAT4, ZNF143, ZNF148, ZNF251, ZNF252P, ZNF252P-AS1, ZNF280A, ZNF346, ZNF365, ZNF385D, ZNF397, ZNF441, ZNF541, ZNF572, ZNF594, ZNF608, ZNF619,
ZNF620, ZNF621, ZNF654, ZNF79, ZNF81, ZNFX1, ZSCAN30
